# NAD salvage pathway III

Organism: Mus musculus
Source: MouseCyc, ConsensusPathDB

Genes (4):
Nmrk2 Nmnat1 Nmnat3 Nmnat2
